Pathway: Transcriptional activation of mitochondrial biogenesis
Species: Rattus norvegicus
Database: Reactome, Enrichment Map gene sets
Identifier: 10186013
Note: members projected from human orthologs

Genes (12):
Sirt5, Gabpa, Gabpb1, Idh2, Cycs, Cycsl2, Sod2, Acss2, Sirt4, Sirt3, Cycsl3, Glud1
